Relations of Homo sapiens CYCS in curated interaction databases, through Pathway Commons

CYCS interacts with ACAT1 (BioGRID) [PMID 26344197]; ACP6 (BioGRID) [PMID 27499296]; AGTPBP1 (IntAct/BioGRID/HPRD) [PMID 16713569]; AIFM1 (IntAct/BioGRID) [PMID 29568061]; ALDH1A1 (BioGRID) [PMID 33961781]; ALDH1A3 (BioGRID) [PMID 33961781]; APAF1 (IntAct/BioGRID/HPRD) [PMID 9267021, 10206961, 16979168]; APOO (BioGRID) [PMID 32877691]; APP (IntAct) [PMID 32814053]; ARGLU1 (BioGRID) [PMID 33961781]; ARHGDIA (BioGRID) [PMID 24981860]; ARHGEF4 (BioGRID) [PMID 32203420]; ARL2 (BioGRID) [PMID 22939629]; ASCL4 (IntAct) [PMID 32814053]; ATF2 (IntAct) [PMID 22304920]; BAG1 (BioGRID) [PMID 34428256]; BAX (BioGRID) [PMID 15254227]; BCL2 (HPRD) [PMID 10622714]; BCL2L1 (IntAct/BioGRID) [PMID 9192670, 25241761]; BIRC3 (BioGRID) [PMID 30948266]; BRWD1 (IntAct) [PMID 32814053]; C3orf36 (IntAct) [PMID 32814053]; CASP9 (IntAct/BioGRID/HPRD) [PMID 10206961, 12147322, 25241761]; CAT (BioGRID) [PMID 26344197]; CAV1 (IntAct/BioGRID) [PMID 31980649].
CYCS interacts with CCNA2 (BioGRID) [PMID 33961781]; CCNF (BioGRID) [PMID 33729478]; CDK11B (BioGRID) [PMID 33961781]; CDK12 (BioGRID) [PMID 33961781]; CDK2 (BioGRID) [PMID 21319273, 33961781]; CISD2 (IntAct) [PMID 20010695]; COA7 (IntAct) [PMID 32814053]; COQ10B (BioGRID) [PMID 27499296]; COQ6 (BioGRID) [PMID 27499296]; COQ7 (BioGRID) [PMID 27499296]; COX4I2 (BioGRID/HPRD) [PMID 1309738, 6088481, 10683230, 11737208]; CROT (IntAct) [PMID 32814053]; CSTB (BioGRID) [PMID 24981860]; CUL9 (BioGRID) [PMID 25028717]; CWC25 (BioGRID) [PMID 33961781]; CYB5A (BioGRID/HPRD) [PMID 199233]; CYB5B (BioGRID) [PMID 26344197]; CYB5R1 (HPRD) [PMID 9760250]; CYB5R3 (HPRD) [PMID 4403130]; CYC1 (BioGRID/HPRD) [PMID 6262312]; DCUN1D5 (BioGRID) [PMID 33961781]; DDRGK1 (BioGRID) [PMID 32807901]; DDTL (BioGRID) [PMID 24981860]; DDX46 (BioGRID) [PMID 33961781]; DHX38 (BioGRID) [PMID 33961781].
CYCS interacts with DIDO1 (BioGRID) [PMID 33961781]; DNAJB11 (BioGRID) [PMID 30021884]; EGLN3 (BioGRID) [PMID 26972000]; EIF3F (IntAct) [PMID 32814053]; ELOA (BioGRID) [PMID 33961781]; EPB41 (IntAct) [PMID 17353931]; ERI3 (BioGRID) [PMID 35831314]; ESF1 (BioGRID) [PMID 33961781]; ESR2 (IntAct) [PMID 25604459]; ETFRF1 (BioGRID) [PMID 27499296]; EZH2 (BioGRID) [PMID 36517590]; FAAP100 (BioGRID) [PMID 33961781]; FAM9A (IntAct) [PMID 32814053]; FANCB (BioGRID) [PMID 33961781]; FANCL (BioGRID) [PMID 33961781]; FDX1 (HPRD) [PMID 6270113]; FMC1 (BioGRID) [PMID 27499296]; FOXD4L6 (IntAct) [PMID 32814053]; FTSJ1 (IntAct) [PMID 17353931]; FYN (IntAct) [PMID 32814053]; GH1 (IntAct) [PMID 17353931]; GLRX2 (BioGRID) [PMID 26344197]; GMIP (BioGRID) [PMID 32203420]; GPD1L (BioGRID) [PMID 26344197]; GSTK1 (IntAct/BioGRID) [PMID 17353931, 26344197].
CYCS interacts with HABP4 (BioGRID) [PMID 33961781]; HADH (BioGRID) [PMID 31536960]; HCCS (BioGRID) [PMID 33961781]; HDAC6 (BioGRID) [PMID 35676659]; HECW2 (BioGRID) [PMID 24163370]; HLA-B (IntAct) [PMID 17353931]; HNRNPH1 (BioGRID) [PMID 26760575]; HSPA8 (BioGRID) [PMID 8663341]; HSPB1 (IntAct/BioGRID/HPRD) [PMID 10980706, 11784858]; IKBKE (IntAct) [PMID 17353931]; IMMP1L (IntAct/BioGRID) [PMID 31617661]; IMPA1 (BioGRID) [PMID 26344197]; IMPA2 (BioGRID) [PMID 26344197]; ITGA4 (BioGRID) [PMID 22623428]; KCTD17 (IntAct) [PMID 32814053]; KRT40 (IntAct/BioGRID) [PMID 25416956, 25910212]; LACTB (IntAct/BioGRID) [PMID 31617661]; LONRF2 (IntAct) [PMID 32814053]; LOXL2 (BioGRID) [PMID 31409639]; LRG1 (IntAct/BioGRID) [PMID 28514442, 33961781]; LRRC56 (IntAct) [PMID 32814053]; LRRK2 (IntAct/BioGRID) [PMID 31046837]; MAP3K7 (IntAct/BioGRID) [PMID 32707033]; MAPT (IntAct) [PMID 35063084]; MCC (IntAct) [PMID 17353931].
CYCS interacts with MDH1 (BioGRID) [PMID 24981860]; MED20 (IntAct/BioGRID) [PMID 25281560]; MED23 (IntAct/BioGRID) [PMID 25281560]; MED4 (IntAct/BioGRID) [PMID 25281560]; MEOX2 (BioGRID) [PMID 32296183]; MICOS13 (BioGRID) [PMID 27499296]; MIX23 (BioGRID) [PMID 27499296]; MLST8 (IntAct) [PMID 32814053]; MTDH (BioGRID) [PMID 33961781]; MTPN (BioGRID) [PMID 24981860]; MYC (BioGRID) [PMID 35013218, 36424410]; NAA40 (BioGRID) [PMID 33916271]; NDOR1 (BioGRID) [PMID 10625700]; NLE1 (BioGRID) [PMID 26344197]; NME4 (BioGRID) [PMID 27499296]; NSRP1 (BioGRID) [PMID 33961781]; OMA1 (IntAct/BioGRID) [PMID 31617661]; OPTN (BioGRID) [PMID 31723608]; PARL (IntAct/BioGRID) [PMID 31617661]; PHB1 (IntAct/BioGRID) [PMID 30021884]; PHB2 (IntAct/BioGRID) [PMID 30021884]; PHF23 (IntAct) [PMID 32814053]; PHF3 (BioGRID) [PMID 33961781]; PINX1 (IntAct) [PMID 17353931]; POR (IntAct/DIP) [PMID 18230729].
CYCS interacts with PPP1R21 (IntAct) [PMID 32814053]; PRDX2 (BioGRID) [PMID 22939629]; PRKAB1 (IntAct) [PMID 17353931]; PRKCZ (IntAct/BioGRID) [PMID 32707033]; PRKN (BioGRID) [PMID 32929329]; PRPF38A (BioGRID) [PMID 33961781]; PRPF38B (BioGRID) [PMID 33961781]; PRRC2A (BioGRID) [PMID 33961781]; PTPMT1 (BioGRID) [PMID 27499296]; RAC1 (IntAct/BioGRID) [PMID 31980649]; RBL1 (BioGRID) [PMID 33961781]; RBL2 (BioGRID) [PMID 33961781]; RBM15B (BioGRID) [PMID 33961781]; RBM25 (BioGRID) [PMID 33961781]; RBM27 (BioGRID) [PMID 33961781]; RBM33 (BioGRID) [PMID 33961781]; RIGI (BioGRID) [PMID 32513696]; RNF144B (IntAct) [PMID 20300062]; RNF4 (BioGRID) [PMID 29180619]; RNF7 (HPRD) [PMID 10082581]; RP9 (BioGRID) [PMID 33961781]; RPS28 (BioGRID) [PMID 24981860]; RRP36 (BioGRID) [PMID 33961781]; RSRC1 (BioGRID) [PMID 33961781]; RSRC2 (BioGRID) [PMID 33961781].
CYCS interacts with RUSC1-AS1 (IntAct) [PMID 32814053]; SAFB (HPRD) [PMID 11784858]; SELENOS (BioGRID) [PMID 33961781]; SEMA4G (IntAct) [PMID 32814053]; SFPQ (BioGRID) [PMID 33961781]; SFSWAP (BioGRID) [PMID 33961781]; SFXN1 (BioGRID) [PMID 34079125]; SH3GL3 (IntAct/BioGRID) [PMID 31980649]; SHC1 (BIND) [PMID 16051147]; SIRT1 (BioGRID) [PMID 33961781]; SNCA (IntAct/HPRD) [PMID 10506125, 32814053]; SNIP1 (BioGRID) [PMID 33961781]; SNRNP27 (BioGRID) [PMID 33961781]; SNW1 (IntAct) [PMID 32814053]; SPATA20 (BioGRID) [PMID 27499296]; SPNS1 (IntAct) [PMID 12815463]; STK38L (BioGRID) [PMID 35831314]; SUGCT (BioGRID) [PMID 27499296]; SUGP1 (BioGRID) [PMID 33961781]; SYMPK (IntAct) [PMID 32814053]; TBCA (BioGRID) [PMID 24981860]; TES (BioGRID) [PMID 28378594]; TJP2 (BioGRID) [PMID 33961781]; TNFRSF10D (IntAct) [PMID 17353931]; TNIK (IntAct) [PMID 17353931].
CYCS interacts with TRAF6 (IntAct/BioGRID) [PMID 17353931, 25241761]; TRIM24 (IntAct/BioGRID) [PMID 24981860]; TRIM28 (BioGRID) [PMID 29955894]; TRIM67 (BioGRID) [PMID 36215168]; TRUB2 (BioGRID) [PMID 27499296]; UBE2N (IntAct/BioGRID) [PMID 27173435]; UBE2O (BioGRID) [PMID 36273042]; UQCRC1 (BioGRID/HPRD) [PMID 6251869]; UQCRFS1 (BioGRID) [PMID 26344197]; UQCRFS1P1 (IntAct) [PMID 30021884]; USP36 (BioGRID) [PMID 33961781]; USP4 (BioGRID) [PMID 33961781]; USP53 (BioGRID) [PMID 35654790]; UTP11 (BioGRID) [PMID 33961781]; VCAM1 (IntAct) [PMID 22623428]; VCL (BIND) [PMID 15163412]; VCP (BioGRID) [PMID 29599191]; VDAC1 (BioGRID) [PMID 12243190]; VDAC2 (HPRD) [PMID 9615439]; VHL (IntAct) [PMID 17353931]; VIRMA (BioGRID) [PMID 29507755]; YME1L1 (IntAct/BioGRID) [PMID 31617661]; YTHDC1 (BioGRID) [PMID 34048709]; ZBTB14 (IntAct) [PMID 32814053]; ZC3H4 (BioGRID) [PMID 33961781].
CYCS interacts with ZER1 (HPRD) [PMID 10625700]; ZG16B (BioGRID) [PMID 33961781]; ZGPAT (BioGRID) [PMID 33961781]; ZRANB1 (BioGRID) [PMID 35944360].
CYCS is affected by heme (IntAct) [PMID 11406413, 14681455, 14744432, 17377525, 27697150, 28111022]; iron atom (IntAct) [PMID 11406413, 14681455, 14744432, 17377525, 27697150, 28111022].
CYCS is in a complex with APAF1 (IntAct/CORUM) [PMID 10692394, 11406413, 14681455, 14744432, 16200196, 16271896 and 3 more]; CASP9 (IntAct/CORUM) [PMID 10692394, 11406413, 14681455, 14744432, 16200196, 17377525 and 2 more].